# TG(22:5(4Z,7Z,10Z,13Z,16Z)/24:0/22:5(4Z,7Z,10Z,13Z,16Z))

Organism: Homo sapiens
Source: Harmonizome dataset HMDB Metabolites of Enzymes
Set type: metabolite
Association: protein-metabolite associations by manual literature curation
Measurement: association by literature curation

Genes (34):
- APOA1 (apolipoprotein A1)
- APOA4 (apolipoprotein A4)
- APOA5 (apolipoprotein A5)
- APOB (apolipoprotein B)
- APOC3 (apolipoprotein C3)
- APOE (apolipoprotein E)
- CD36 (CD36 molecule (CD36 blood group))
- CEL (carboxyl ester lipase)
- CES1 (carboxylesterase 1)
- CETP (cholesteryl ester transfer protein)
- CPT1A (carnitine palmitoyltransferase 1A)
- CPT1B (carnitine palmitoyltransferase 1B)
- CPT2 (carnitine palmitoyltransferase 2)
- DGAT1 (diacylglycerol O-acyltransferase 1)
- DGAT2 (diacylglycerol O-acyltransferase 2)
- LIPA (lipase A, lysosomal acid type)
- LIPC (lipase C, hepatic type)
- LIPE (lipase E, hormone sensitive type)
- LIPF (lipase F, gastric type)
- LIPG (lipase G, endothelial type)
- LPL (lipoprotein lipase)
- MGLL (monoglyceride lipase)
- MOGAT1 (monoacylglycerol O-acyltransferase 1)
- MOGAT2 (monoacylglycerol O-acyltransferase 2)
- MOGAT3 (monoacylglycerol O-acyltransferase 3)
- MTTP (microsomal triglyceride transfer protein)
- P4HB (prolyl 4-hydroxylase subunit beta)
- PLB1 (phospholipase B1)
- PNLIP (pancreatic lipase)
- PNLIPRP1 (pancreatic lipase related protein 1)
- PNLIPRP2 (pancreatic lipase related protein 2 (gene/pseudogene))
- PNPLA3 (patatin like domain 3, 1-acylglycerol-3-phosphate O-acyltransferase)
- PNPLA4 (patatin like domain 4, phospholipase and triacylglycerol lipase)
- SLC27A1 (solute carrier family 27 member 1)

Link: http://www.hmdb.ca/metabolites/HMDB54957
